# positive regulation of cell-substrate adhesion (GO:0010811)

Organism: Danio rerio
Source: FishEnrichr library GO Biological Process 2018
Set type: genes annotated to a Gene Ontology biological process

Genes (11):
emilin2b, emilin3a, mmrn2a, emilin2a, mmrn2b, emilin1a, ch1073-291c23, emilin3b, robo4, emilin1b, agr2
